microRNA set: GCUGGAU
Species: Homo sapiens
Database: miEAA, miRBase Seed family mature

microRNAs (1):
hsa-miR-1287-5p
